Disease: autosomal recessive hyaline body myopathy
Species: Drosophila melanogaster
Database: Alliance of Genome Resources disease annotations
Description: A hyaline body myopathy that has material basis in compound heterozygous or homozygous mutation in MYH7 on 14q11.2.
Identifier: DOID:0111268
Synonyms: autosomal recessive myosin storage congenital myopathy 7B; autosomal recessive myosin storage myopathy; CMYO7B; CMYP7B; congenital myopathy 7B; MSMB
Parent terms: is a autosomal recessive disease; is a hyaline body myopathy
Evidence codes: IEA electronic annotation

Associated genes (1):
- Mhc (Myosin heavy chain): implicated via orthology, IEA based on MYH7 (Hsa)
